PMC4884045 F1
Homo sapiens, Enrichr library PFOCR Pathways 2023

Study: PMC4884045
Set type: genes read from a pathway figure of a published paper
Resource: https://pfocr.wikipathways.org/

Genes (9):
LATS1, TAFAZZIN, CDH1, LATS2, MST1, SAV1, NF2, TBX5, PDK1
